sphingolipid binding
Schizosaccharomyces pombe, Gene Ontology annotations

Binding to a sphingolipid, a class of lipids containing the long-chain amine diol sphingosine or a closely related base (a sphingoid).

Identifier: GO:0046625
Parent terms: is a lipid binding
Child terms with annotated genes: ceramide binding (1)
Aspect: molecular function
Evidence codes: TAS traceable author statement

Genes annotated directly (1):
- rtn1 (reticulon Rtn1): enables, TAS PMID:37979174

Further genes annotated to more specific terms (1):
svf1
